Organism: Gallus gallus
Source: Gene Ontology annotations
Aspect: biological process
Evidence codes: IBA biological aspect of ancestor; IEA electronic annotation

Genes annotated directly (1):
- BICD1 (BICD cargo adaptor 1): involved in, IBA; IEA

Genes annotated directly: involved in, IEA (7):
- B2M (beta-2-microglobulin)
- CBL (Cbl proto-oncogene)
- CLU (clusterin)
- HIP1 (huntingtin interacting protein 1)
- LDLRAP1 (low density lipoprotein receptor adaptor protein 1)
- PPT1 (palmitoyl-protein thioesterase 1)
- RAB21 (RAB21, member RAS oncogene family)

Further genes annotated to more specific terms (13):
- ATAD1 (ATPase family, AAA domain containing 1)
- CD63 (CD63 molecule)
- DAB2 (DAB adaptor protein 2)
- DGKD (diacylglycerol kinase delta)
- EGF (epidermal growth factor)
- FMR1 (Fragile X messenger ribonucleoprotein 1)
- GREM1 (gremlin 1, DAN family BMP antagonist)
- INSR (insulin receptor)
- LOC107051449 (beta-arrestin-1)
- PCSK9 (proprotein convertase subtilisin/kexin type 9)
- PICK1 (protein interacting with PRKCA 1)
- SFRP4 (secreted frizzled related protein 4)
- TBC1D5 (TBC1 domain family member 5)

GO term: positive regulation of receptor-mediated endocytosis
Any process that activates or increases the frequency, rate or extent of receptor mediated endocytosis, the uptake of external materials by cells, utilizing receptors to ensure specificity of transport.
Identifier: GO:0048260
Synonyms: positive regulation of receptor mediated endocytosis; up regulation of receptor mediated endocytosis; up-regulation of receptor mediated endocytosis; upregulation of receptor mediated endocytosis
Parent terms: is a positive regulation of endocytosis; is a regulation of receptor-mediated endocytosis
Regulates: positively regulates receptor-mediated endocytosis
Child terms with annotated genes: positive regulation of receptor internalization (11); positive regulation of receptor-mediated endocytosis involved in cholesterol transport (1); positive regulation of clathrin-dependent endocytosis (2)
